Set: oxtr
Organism: Homo sapiens
Source: Harmonizome dataset GeneRIF Biological Term Annotations
Set type: biological term
Association: gene-biological term associations from literature-supported statements describing functions of genes
Measurement: association by literature curation
oxytocin receptor. The protein encoded by this gene belongs to the G-protein coupled receptor family and acts as a receptor for oxytocin. Its activity is mediated by G proteins which activate a phosphatidylinositol-calcium second messenger system. The oxytocin-oxytocin receptor system plays an important role in the uterus during parturition. [provided by RefSeq, Jul 2008] (NCBI Entrez Gene Database, 5021)

Genes (5):
AVPR1A, DRD2, OXTR, PTGS2, SLC6A4
